Disease: autosomal recessive intellectual developmental disorder 27
Species: Mus musculus
Database: Alliance of Genome Resources disease annotations
Description: An autosomal recessive intellectual developmental disorder that has material basis in homozygous mutation in the LINS gene (LINS1) on chromosome 15q26.
Identifier: DOID:0081193
Synonyms: INTELLECTUAL DISABILITY, AUTOSOMAL RECESSIVE 27; LINS1-related condition; mental retardation, autosomal recessive 27; MRT27
Parent terms: is a autosomal recessive intellectual developmental disorder
Evidence codes: IEA electronic annotation

Associated genes (1):
- Lins1 (lines homolog 1): implicated via orthology, IEA based on LINS1 (Hsa)
